Organism: Homo sapiens
Source: miEAA, NPInter precursor

microRNAs (1):
- hsa-mir-32

microRNA set: GEMIN2
